GO term: defense response to tumor cell
Species: Gallus gallus
Database: Gene Ontology annotations
Description: Reactions triggered in response to the presence of a tumor cell that act to protect the cell or organism.
Identifier: GO:0002357
Parent terms: is a response to tumor cell; is a defense response
Aspect: biological process
Evidence codes: IBA biological aspect of ancestor; IEA electronic annotation

Genes annotated directly (1):
- PRF1 (perforin 1): involved in, IBA

Genes annotated directly: involved in, IEA (6):
A0A8V0YHD2 RBMS3 LAPTM5 ABI3 DLEC1 DAPK1
